# TG(24:1(15Z)/20:5(5Z,8Z,11Z,14Z,17Z)/o-18:0)

Organism: Homo sapiens
Source: Harmonizome dataset HMDB Metabolites of Enzymes
Set type: metabolite
Association: protein-metabolite associations by manual literature curation
Measurement: association by literature curation

Genes (34):
APOA1 APOA4 APOA5 APOB APOC3 APOE CD36 CEL CES1 CETP CPT1A CPT1B CPT2 DGAT1 DGAT2 LIPA LIPC LIPE LIPF LIPG LPL MGLL MOGAT1 MOGAT2 MOGAT3
MTTP P4HB PLB1 PNLIP PNLIPRP1 PNLIPRP2 PNPLA3 PNPLA4 SLC27A1

Link: http://www.hmdb.ca/metabolites/HMDB52348
